SCNN1D
Homo sapiens, Harmonizome dataset Pathway Commons Protein-Protein Interactions

sodium channel, non voltage gated 1 delta subunit.  (NCBI Entrez Gene Database, 6339)

Link: http://www.ncbi.nlm.nih.gov/gene/6339
Set type: interacting protein
Association: protein-protein associations from low-throughput or high-throughput protein-protein interaction data
Measurement: association by data aggregation

Genes (17):
- SGK3 (serum/glucocorticoid regulated kinase family member 3)
- CUL1 (cullin 1)
- WNK2 (WNK lysine deficient protein kinase 2)
- RAF1 (Raf-1 proto-oncogene, serine/threonine kinase)
- SGK2 (serum/glucocorticoid regulated kinase 2)
- COMMD1 (copper metabolism domain containing 1)
- WNK1 (WNK lysine deficient protein kinase 1)
- SGK1 (serum/glucocorticoid regulated kinase 1)
- UBC (ubiquitin C)
- WNK3 (WNK lysine deficient protein kinase 3)
- NEDD4L (NEDD4 like E3 ubiquitin protein ligase)
- SCNN1G (sodium channel epithelial 1 subunit gamma)
- TSC22D3 (TSC22 domain family member 3)
- WNK4 (WNK lysine deficient protein kinase 4)
- WWP1 (WW domain containing E3 ubiquitin protein ligase 1)
- SCNN1B (sodium channel epithelial 1 subunit beta)
- SKP1 (S-phase kinase associated protein 1)
